GcvA iModulon
Escherichia coli K-12 MG1655, iModulonDB, dataset precise278

Regulator: GcvA
Function: Glycine cleavage system
Category: Miscellaneous Metabolism
Overlap with the known regulon: precision 75%, recall 75%
Method: independent component analysis of an RNA expression compendium
Expression variance explained: 0.08%

Member genes:
- ygfF (b2902): putative NAD(P)-binding oxidoreductase with NAD(P)-binding Rossmann-fold domain [Lipid transport and metabolism]
- gcvP (b2903): glycine decarboxylase [Amino acid transport and metabolism]
- gcvH (b2904): glycine cleavage system H protein [Amino acid transport and metabolism]
- gcvT (b2905): aminomethyltransferase [Amino acid transport and metabolism]
